Organism: Homo sapiens
Source: Gene Ontology annotations
Aspect: cellular component
Evidence codes: IPI physical interaction

Genes annotated directly (4):
- MAX (MYC associated transcriptional regulator X): part of, IPI PMID:12553908; IPI PMID:9184233
- MNT (MAX network transcriptional repressor): part of, IPI PMID:9184233
- MXD1 (MAX dimerization protein 1): part of, IPI PMID:12553908
- MXI1 (MAX interactor 1, dimerization protein): part of, IPI PMID:9184233

GO term: Mad-Max complex
A transcriptional repressor complex that consists of a heterodimer of the bHLH-ZIP proteins Mad and Max.
Identifier: GO:0070443
Parent terms: is a RNA polymerase II transcription repressor complex
